# PPP1CA

Organism: Homo sapiens
Source: Harmonizome dataset KEA Substrates of Kinases
Set type: kinase
Association: substrate-kinase associations from low-throughput or high-throughput phosphoproteomics data
Measurement: association by data aggregation

protein phosphatase 1, catalytic subunit, alpha isozyme. The protein encoded by this gene is one of the three catalytic subunits of protein phosphatase 1 (PP1). PP1 is a serine/threonine specific protein phosphatase known to be involved in the regulation of a variety of cellular processes, such as cell division, glycogen metabolism, muscle contractility, protein synthesis, and HIV-1 viral transcription. Increased PP1 activity has been observed in the end stage of heart failure. Studies in both human and mice suggest that PP1 is an important regulator of cardiac function. Mouse studies also suggest that PP1 functions as a suppressor of learning and memory. Three alternatively spliced transcript variants encoding different isoforms have been found for this gene. [provided by RefSeq, Jul 2008] (NCBI Entrez Gene Database, 5499)

Genes (8):
- CDC25C (cell division cycle 25C)
- CRYAB (crystallin alpha B)
- MST1R (macrophage stimulating 1 receptor)
- PIP5K1B (phosphatidylinositol-4-phosphate 5-kinase type 1 beta)
- PPP1R16B (protein phosphatase 1 regulatory subunit 16B)
- PPP1R1A (protein phosphatase 1 regulatory inhibitor subunit 1A)
- PRKCB (protein kinase C beta)
- PTPN7 (protein tyrosine phosphatase non-receptor type 7)

Link: http://www.ncbi.nlm.nih.gov/gene/5499
